Organism: Sus scrofa
Source: Gene Ontology annotations
Aspect: molecular function
Evidence codes: IEA electronic annotation

Genes annotated directly (1):
- MATCAP1: enables, IEA

GO term: tubulin-tyrosine carboxypeptidase activity
Catalysis of the reaction: C-terminal L-alpha-aminoacyl-L-glutamyl-L-glutamyl-L-tyrosyl-[tubulin] + H2O = C-terminal L-alpha-aminoacyl-L-glutamyl-L-glutamyl-[tubulin] + L-tyrosine.
Identifier: GO:0106423
Synonyms: tubulinyl-Tyr carboxypeptidase
Parent terms: is a metallocarboxypeptidase activity
